# 201 min post first-cleavage Ce

Organism: Caenorhabditis elegans
Source: WormBase development annotations

The time period encompassing the 201st minute post first cleavage at 20 Centigrade with respect to Sulston's lineage tree.

Genes expressed at this stage: WBPaper00040986 (111):
- zip-9 (BZIP domain-containing protein)
- pes-1 (Forkhead box protein pes-1)
- sma-9 (Transcription factor sma-9)
- ttx-3 (LIM/homeobox protein ttx-3)
- ZK185.1 (C2H2-type domain-containing protein;Coiled-coil domain-containing protein 52)
- mab-5 (Homeobox protein mab-5)
- isw-1 (Chromatin-remodeling complex ATPase chain isw-1)
- elt-2 (Transcription factor elt-2)
- ceh-21 (Homeobox protein ceh-21)
- sup-37 (C2H2-type domain-containing protein)
- nhr-57 (Nuclear hormone receptor family member nhr-57)
- lgmn-1 (legumain)
- lsy-27 (Zinc finger protein lsy-27)
- egl-27 (Egg-laying defective protein 27;GATA-type domain-containing protein)
- glp-1 (glp-1/Notch intracellular domain)
- hlh-16 (BHLH domain-containing protein)
- ceh-41 (Homeobox domain-containing protein)
- lin-11 (Protein lin-11)
- dsl-1 (Delta-like protein dsl-1)
- cwn-1 (Protein Wnt-1)
- F21D5.9 (C2H2-type domain-containing protein)
- hmg-1.2 (High mobility group protein 1.2)
- mir-57 (ncRNA)
- moe-3 (CCCH-type zinc finger protein moe-3)
- nhr-25 (Nuclear hormone receptor family member nhr-25)
- tbx-38 (T-box protein 38)
- eef-1A.1 (Elongation factor 1-alpha)
- pgp-3 (Multidrug resistance protein pgp-3)
- tps-2 (Alpha,alpha-trehalose-phosphate synthase;Trehalose-6-phosphate phosphatase C-terminal domain-containing protein)
- pha-4 (Defective pharyngeal development protein 4)
- C25D7.10 (TPT domain-containing protein)
- sea-1 (T-box transcription factor 18)
- ceh-27 (Homeobox domain-containing protein)
- F16B12.6 (DUF7747 domain-containing protein)
- elt-1 (GATA-type domain-containing protein;Transcription factor elt-1)
- unc-130 (Forkhead box protein unc-130)
- hsp-3 (Heat shock 70 kDa protein C)
- lin-1 (ETS domain-containing protein)
- pros-1 (Homeobox protein prospero homolog 1)
- madf-10 (MADF domain-containing protein)
- nhr-79 (Nuclear hormone receptor family member nhr-79;Nuclear receptor domain-containing protein)
- dpl-1 (Transcription factor dpl-1)
- his-72 (Histone H3.3 type 2)
- nhr-49 (NR LBD domain-containing protein;Nuclear hormone receptor family member nhr-49)
- mep-1 (MOG interacting and ectopic P-granules protein 1)
- tbx-9 (T-box transcription factor tbx-9)
- dmd-4 (Doublesex- and mab-3-related transcription factor dmd-4)
- ceh-6 (Homeobox protein ceh-6)
- T22C8.3 (C2H2-type domain-containing protein)
- ref-2 (Zinc finger transcription factor ref-2)
- ceh-43 (Homeobox domain-containing protein;Homeobox protein ceh-43)
- B0310.2 (C2H2-type domain-containing protein;Putative zinc finger protein B0310.2)
- lin-13 (Zinc finger protein lin-13)
- swsn-7 (ARID domain-containing protein;SWI/SNF chromatin remodeling complex subunit swsn-7)
- dpy-31 (Zinc metalloproteinase dpy-31)
- tbx-35 (T-box transcription factor tbx-35)
- ceh-16 (Homeobox protein engrailed-like ceh-16)
- zip-8 (bZIP transcription factor 8)
- pbrm-1 (Bromo domain-containing protein;HMG box domain-containing protein)
- nhr-69 (Nuclear hormone receptor family member nhr-69)
- tbx-8 (T-box transcription factor tbx-8)
- vab-7 (Homeobox protein vab-7)
- nhr-23 (Nuclear hormone receptor family member nhr-23)
- R144.3 (C2H2-type domain-containing protein)
- irx-1 (Putative iroquois-class homeodomain protein irx-1)
- lin-32 (Protein lin-32)
- gadr-1 (pseudo)
- nob-1 (Homeobox protein nob-1)
- ceh-36 (Homeobox protein ceh-36)
- attf-4 (AT hook-containing protein attf-4)
- rbm-26 (C3H1-type domain-containing protein;RRM domain-containing protein)
- nhr-67 (Nuclear hormone receptor family member nhr-67)
- fkh-4 (Forkhead box protein fkh-4)
- mnm-2 (Zinc finger protein mnm-2)
- dhhc-10 (Palmitoyltransferase)
- attf-2 (AT hook Transcription Factor family)
- alr-1 (Homeobox ARX homolog alr-1)
- sdz-38 (C2H2-type domain-containing protein)
- die-1 (C2H2-type domain-containing protein)
- cep-1 (Transcription factor cep-1)
- hlh-3 (Helix-loop-helix protein 3)
- pax-3 (Paired box protein 3 homolog)
- nfyb-1 (Nuclear transcription factor Y subunit nfyb-1)
- nhr-68 (NR LBD domain-containing protein;Nuclear hormone receptor family member nhr-68)
- C50F7.5 (Basic proline-rich protein)
- pgp-2 (ABC-type xenobiotic transporter)
- tlp-1 (Zinc finger protein tlp-1)
- tbx-11 (Putative T-box protein 11)
- eor-1 (C2H2-type domain-containing protein;Zinc finger protein)
- skr-8 (Skp1-related protein)
- nhr-171 (Nuclear receptor domain-containing protein)
- cnd-1 (Neurogenic differentiation factor 1)
- lir-2 (C2H2-type domain-containing protein)
- ref-1 (Regulator of fusion ref-1)
- aptf-4 (Transcription factor aptf-4)
- sdz-28 (BTB domain-containing protein)
- pal-1 (Homeobox protein pal-1)
- hlh-26 (Helix-loop-helix protein 26)
- mel-28 (Protein mel-28)
- egl-5 (Homeobox protein egl-5)
- saeg-2 (Suppressor of activated egl-4 protein 2)
- mml-1 (BHLH domain-containing protein;Protein WBSCR14 homolog)
- hlh-1 (Myoblast determination protein 1 homolog)
- elt-6 (Transcription factor elt-6)
- myrf-2 (Myelin regulatory factor homolog 2, N-terminal)
- hmg-11 (HMG)
- cdc-5L (Cell division cycle 5-like protein)
- hnd-1 (Hand transcription factor 1)
- lin-39 (Homeobox protein lin-39)
- nhr-2 (Nuclear hormone receptor family member nhr-2)
- lin-26 (Transcription factor lin-26)

Identifier: WBls:0000312
Parent terms: is a occurrent; is a C. elegans life stage occurring during gastrulation; part of gastrulating embryo Ce
